Organism: Danio rerio
Source: FishEnrichr library Phenotype GeneRIF Predicted zscore
Set type: genes predicted for the term from their co-expression with genes already linked to it

Genes (45):
abrab, appa, appb, cacna1ab, cdc14aa, cdk5r1b, chrna6, clstn1, cntn1b, cplx2a, dkk3a, dpysl3, draxina, eno2, esr1, fez1, fgf1a, gabrb2a, galr2b, gcgrb, glra1, hsp70.3, kcnip3b, kif1b, kif5aa,
ldb2a, lurap1, mul2, nav3, ndrg4, npas4a, nsfa, nxph1, opn4.1, pcdh15a, ptger4a, pth4, rxfp1, shox2, sim1a, slc6a5, snap25a, sult4a1, thrb, vamp2

Gene set: sympathetic nervous system development
